HP_HEAD_BANGING
Homo sapiens, MSigDB 2026.2.Hs, Human Phenotype Ontology

Head-banging. Habitual striking of one's own head against a surface such as a mattress or wall of a crib. []

Exact source: HP:0012168

Members (15):
DPAGT1 EIF4A2 FEM1B IKZF2 KAT5 MAPK1 PIGF RAI1 RERE RNU5B-1 SNRPN SVBP TAOK1 VPS13A YWHAZ
